# positive regulation of axon extension involved in regeneration (GO:0048691)

Organism: Mus musculus
Source: miEAA, GO Annotations indirect mature

microRNAs (12):
- mmu-miR-669c-3p
- mmu-miR-6902-3p
- mmu-miR-344d-3p
- mmu-miR-7008-3p
- mmu-miR-466f-3p
- mmu-miR-7026-3p
- mmu-miR-410-3p
- mmu-miR-218-5p
- mmu-miR-344e-3p
- mmu-miR-467f
- mmu-miR-466l-3p
- mmu-miR-466q
